Organism: Homo sapiens
Source: Gene Ontology annotations
Aspect: biological process
Evidence codes: ISS sequence or structural similarity

Genes annotated directly (1):
- NT5DC2 (5'-nucleotidase domain containing 2): involved in, ISS

GO term: negative regulation of dopamine biosynthetic process
Any process that stops, prevents or reduces the frequency, rate or extent of dopamine biosynthetic process.
Identifier: GO:1903180
Synonyms: down regulation of dopamine anabolism; down regulation of dopamine biosynthesis; down regulation of dopamine biosynthetic process; down regulation of dopamine formation; down regulation of dopamine synthesis; down-regulation of dopamine anabolism
Parent terms: is a negative regulation of biosynthetic process; is a negative regulation of dopamine metabolic process; is a regulation of dopamine biosynthetic process
Regulates: negatively regulates dopamine biosynthetic process
